KMS-21BM
Homo sapiens, Harmonizome dataset Klijn et al., Nat. Biotechnol., 2015 Cell Line Gene Expression Profiles

cell line derived from haematopoietic_and_lymphoid_tissue (Cancer Cell Line Encyclopedia)

Set type: cell line
Association: gene-cell line associations by differential expression of gene across cell lines
Measurement: gene expression by RNA-seq

High expression (1639):
HSP90B3P, NLRC3, ZP3, ZNF296, CFAP53, TKTL1, IZUMO4, SCART1, PUS3, DERL3, CCSAP, MGAT3, APOBEC3D, GTPBP3, CCR10, SERPINF1, DENND6B, C16orf95, UQCRH, HSP90B1, IL16, ABHD18, LOC401010, ACACB, MIR3652,
AMPD1, IL10RB-DT, ANKDD1A, FKBP2, BMP8A, ARHGAP30, PAQR6, HSH2D, ABHD14A, SRPK3, SSR2, MAPK15, TSACC, LOC646214, DCPS, LRWD1, LOC100507258, UQCRHL, WHRN, DNHD1, FOXRED1, CHST12, UFC1, ERAP1, ZNF833P,
ZSCAN22, LINC00957, AFAP1-AS1, B4GALT3, ATP13A1, SEMA4A, TEX19, TMEM143, PNCK, WNT10B, TTC13, GHDC, MANF, DENND2C, ERP29, PTCH2, DCAF4L1, PDIA6, TEX22, LOC100335030, GPATCH4, NOMO1, ARMC2, LARP1B, LOC100507053,
TAF4B, BMP8B, NLRP1, CCDC62, TNFRSF10A-DT, SH2B2, LOC100288162, LOC729737, MOB3A, ZNF589, RETREG3, PRKD2, ATP6V1C2, ANO8, FKBP11, TUBG2, GRK6, ELL2, YWHAEP1, MIR497HG, SCAMP3, SNORA55, CD320, BTG2, FAM174C,
TERT, SLC38A5, SPAG4, KCNH4, CELF6, C6orf52, ZNF791, BACC1, NOMO2, TENT5C, UTP3, NECTIN1, LOC100129215, SPCS1, HYOU1, PABPC4, POTEKP, CKLF-CMTM1, CORIN, MOGS, P4HB, PIK3IP1, CKLF, SEC24A, CBY3,
RASIP1, DAP3, ASB16, KIAA2013, TICAM1, STT3A, DDOST, LRPAP1, MSTO1, CTSO, SLC25A42, A1BG-AS1, GLT8D1, LINC01134, LOC100132287, NXPE3, CHID1, LOC100506276, USP2, SELPLG, COL4A3, LRRC24, LOC100289561, SLC35F2, GLCCI1,
JAKMIP3, KDELR1, SIL1, LOC155060, IFI30, DDN, AMIGO3, ZBTB40, MYDGF, ZZEF1, MRPS25, SLC9B1, CNTNAP1, VWCE, MROH8, TFB2M, ELL, TMEM44-AS1, LGMN, SPNS2, NSUN4, SNORD73A, SYVN1, FAM186B, KHDC4,
VPS37B, LEAP2, CA13, DNAJC1, HOMER3, UBA5, FCMR, GRWD1, DRC9, LENG9, IFNAR2, TRPV1, POGLUT1, SEC61A1, CXXC1, ALG9, SNORD35B, RAB8A, IL32, AMY2B, COPE, FBXW7, GGN, MED11, ZNF580,
LINC01347, TMEM63A, SPDYE1, P2RX5, PDE6G, ANTKMT, SRPRA, EML2-AS1, RNPC3, SRP19, RASA4CP, SIK3, LMAN2, ZDBF2, MRPL34, CPNE7, DDX49, CARMIL1, CHST15, ZDHHC11, LOC100507306, ZNF841, ANKMY1, CTC1, SLC25A20,
NFE2L3, ASH1L-AS1, PGGHG, MSTO2P, TMEM184C, ISCU, CACNB1, STARD5, LIMD1-AS1, SNORD20, GEMIN7, PRR22, ITGAL, NOXRED1, PIH1D1, FBXO41, LOC100132731, TMPRSS9, ZNF233, LOC441124, DRC2, FTCD, CASP10, ATP8B5P, CYP2U1,
SLC30A1, MBD1, POU6F1, LOC100131373, MGC15705, ZNF44, AANAT, NKAPD1, LIMD1, IL27RA, ZNF276, EIF4ENIF1, MINAR1, TOR3A, ZNF546, PCSK7, FAM86HP, RRBP1, KCNN3, SULF2, ACAD8, SEC16B, MIR3916, SESN1, RASSF5,
SNORD17, MYBBP1A, GLB1, SNORD75, LOC100506746, CAMK1D, ATF6, INPP4A, CPNE5, VPS51, MIR1307, LOC100134822, SNORD78, GUSB, CCDC88B, BUD23, SLC35E2B, ANKRD37, SNORD69, ZFP36, TRAF3IP3, NPRL2, LRRC39, NRSN2-AS1, ANKZF1,
DPY19L2P3, VPS11, HERPUD1, SNORA24, CTU1, MAMDC4, PRDM15, ACAP1, PCAT6, SNORA63, GGT1, RPUSD4, TMEM161B-DT, TMED9, CDRT4, SCAND2P, SNORA13, LOC642236, H1-2, MICOS13, LOC644961, PHTF1, SDCBP2-AS1, LINC01061, TTC41P,
PREB, UBE2G1, ZNF780B, LOC100288069, HSPA5, LINC01140, SSR4, EDEM3, GCNA, KHK, UBE4A, MIR1204, MGAT2, TIMM21, MTDH, ADCY10P1, STT3B, RPSA2, TNFAIP3, PLAC8L1, PROSER2-AS1, SNORA44, UFSP2, SLC9B2, PLEKHH3,
NUDT8, TVP23C-CDRT4, ETFDH, SWT1, POLR1B, PRX, TAPBPL, CCDC88C, SNORD58A, TTLL3, SEMA3G, SLC16A14, QPCTL, RNASEK-C17orf49, RNF167, RPL23AP64, NCLN, LHX4, TPST2, PDK1, TIMM8B, RPN2, SEL1L, SLC41A1, PPFIA3,
ASB16-AS1, DEPDC5, MYBPC2, ZNF217, ANAPC5, MKNK2, TMEM175, A1BG, ALDH8A1, PGBD4, CCDC134, SNORD2, CCDC78, HINFP, OCLM, TAPBP, PELP1, APOBEC3F, ITGB7, ZNF202, TMPPE, ORAI2, FNBP4, CLASRP, ZNF852,
LOC100291105, ZFYVE28, TUBGCP6, CYP2D7, ATP8B2, ZNRF2P2, POLR3D, CLPTM1L, CISD2, RAF1, MFNG, PBXIP1, NUP210, BMP6, NUCB1, MACO1, C2CD2L, NBPF8, SNORD19B, TXNDC11, ZNHIT2, SNORD14C, TXNDC15, KRTCAP2, UTP25,
LHX4-AS1, MAN1A2, CDV3, MARS2, RAB24, RPS5, LOC728743, MAP4K1, EEF1G, CPEB4, FDXACB1, CFAP68, FBXL8, SDC1, TMEM258, FBH1, SAP30, RNF122, LOC100506596, SNORA16A, ACSF3, ITM2C, H3C4, USO1, LOC100147773,
H2AC7, SNORA73A, FLACC1, RHBDF2, ZNF783, EIF2B1, ARHGAP45, SEPTIN1, GLI4, NOS3, TBCC, MEI1, WDR33, ZNF37A, H2BC8, SEC24D, DNAH1, MZF1, MIR4453HG, PRDM1, ZBTB11-AS1, CCNT1, UBQLN4, ST6GALNAC4, LOC407835,
BCKDHA, PDE4A, LOC100130093, ZAN, TNFRSF10D, TECTA, MIB2, MAP2K2, CFAP96, PPP3CA-DT, WFS1, SNORD58B, EIF4B, RNF123, MIR1248, UBALD2, SLC39A8, MAN2A1, SRM, CSTF3, WFDC3, LAT, TRAPPC4, GPLD1, JMJD4,
KIAA0040, LIME1, NBPF15, USP38, TMEM198B, RPL26, C8G, AMPD2, SLC5A6, MAP3K10, BIRC3, SNRPGP15, MFSD11, YY1AP1, EIF2AK3, REX1BD, GNAT2, SS18, CARMIL2, LOC339666, STX18-AS1, MIR4453, POLN, TMEM208, SETD7,
TMEM218, DPAGT1, SLC25A45, SNORD60, RO60, SNORD83B, APOBEC3C, PPFIA4, RPL23A, ICAM3, THTPA, CLK2, EP400P1, WDR81, ALG5, SNORD35A, LOC730101, CBLN3, DGKD, JPH3, LOC100131691, IFNAR1, CES3, LOC646762, SNORD14D,
H2AC15, TMOD4, ZNF692, DDX51, NOTCH2NLA, LOC100293044, B3GAT3, SNORD51, ZNF324, MIR611, SF3B2, SNORD79, RAD51-AS1, TTC17, RPL32P3, DIPK1A, PVT1, METTL13, TXNDC5, DERL2, MAST3, CEND1, MEF2D, SLC13A4, GLMP,
HEMK1, RAPSN, RBM38, PPIEL, SCARNA16, NSUN5P2, SLC27A5, PEX16, PTK2B, ANKLE1, TOR2A, EPRS1, GLIPR2, EMC7, TNFRSF10A, SNORA71A, BLOC1S5-TXNDC5, MIR186, CROCC, RAB36, PFKFB4, CCDC174, ADORA2A, MSS51, CYFIP2,
MAN1A1, TVP23C, SLC26A6, GP6, SEC11C, TMEM59L, NEK1, SNORD10, USP16, COMMD3, ZNF79, SNORA81, EEF1B2, HMBOX1, STAB2, GOLGA8A, ARID3B, STARD4, TXNL1, PIGT, RPL34, MYH3, R3HDM1, ZFC3H1, SNORD45C,
LOC100630923, HNRNPU, PERM1, RAPGEF4, FAAHP1, GON4L, MFSD8, CERCAM, MRPS21, ISG20L2, UQCC4, BMS1P4, P2RY11, TMC3, CHMP7, SLC43A3, AGO1, GALNT18, EFCAB12, EBLN2, LOC100129917, C11orf24, MYEOV, ZNF496, PRMT1,
CBX7, RAB30, SNORA71C, SLC4A9, RPS3A, BMI1, ZNF407, ATP5F1D, IQSEC1, HDAC7, GCN1, FCHSD2, BTN2A2, APBA3, SPCS3, SDF2L1, CYP2D6, MIR3656, SNORD44, MST1P2, INTS12, LOC100505620, COMMD3-BMI1, FERMT3, AOC3,
FNDC8, GOLGA8B, NBPF12, GMPPB, LOC100128077, RGS14, AURKAP1, RNF214, ERLEC1, RYR3, KLF13, TRMT44, POTEF, PRCC, OSTC, COX20, TCF3, ADA, MIR210HG, INTS5, PSMB6, GAR1, CABLES1, SLC26A1, POM121,
TMEM52, CUTALP, LMAN1, GAB1, ADPGK-AS1, SRPRB, SNORD81, CPEB3, CYBC1, RFX5, P4HA1, TIMM17A, ERICH1, ZNF598, RAB4A, AKNA, LOC100506469, RBM44, KDM4B, CTNS, ZC3H11A, LOC100506458, KIAA1217, MTA1, ANKRD23,
RAB26, WDR37, CUL9, TTC21A, LINC00999, ATP2A3, SNORD43, TMCO1, USP2-AS1, FICD, ZNF653, RRAGD, LOC100287329, CAPN10, SNORA73B, FMNL1, SNORA71B, ZMYND10, BAK1, PSMD6-AS2, S1PR2, ZNF248, EME2, ZBTB38, PTPRCAP,
SNORA52, ZNF35, H4C8, APRG1, SYNGR3, DNAJB11, PIF1, EIF2D, SETD1B, TMEM214, SNURF, PRR7-AS1, MIR671, FOXO3, NICN1, PMS2P3, LOC100507437, EML3, NDUFV1, MIA3, EXOSC5, CNDP2, EDEM1, SNRPN, BCAN,
RNF207, ZPR1, ZDHHC11B, GALK2, CATSPERD, OGFOD2, DARS2, WDR24, SDAD1, LOC100507419, NCSTN, GIPR, ERN1, BCAT2, ATP5F1A, SNHG20, SNX22, RAPGEF2, SLC25A44, RPGRIP1, SEC24B, MAP2K7, C19orf25, CUL1, BTN3A1,
LOC653712, DNMT3B, SNORD16, NOP14, PRRT3, IRF5, ZNF235, ZNF675, SPARCL1, COQ8A, FNDC3B, TMA16, SNHG8, TCHP, ZDHHC18, MCL1, CD74, ACTA1, SNORA48, GRK4, PLXNC1, PIM2, RBM6, RPS25, CLPP,
DFFB, ANKRD16, NOAZFP, CTSC, PLD6, SNORA17A, FCGBP, SH2D2A, ADM5, STPG3, HIC1, KCNJ14, H2BC11, FAM78A, CCDC74A, SCARNA27, ZBTB21, LOC284009, LRTM3, FXYD5, TBCEL, C6orf89, TRABD, RTN4RL2, NFX1,
SCOC-AS1, ERVK13-1, H2AC12, MPI, LOC148413, EMP3, FTH1P3, ADAM22, ZNF121, TBR1, TWNK, MTRR, INO80B, RPL13A, ABHD1, H1-4, DPM3, SLC23A1, NARF-IT1, SNORA41, H2AC6, FLT3LG, CNTF, GPR155, ARL6IP4,
MEF2B, SNORD59A, SNORD33, SNX18, SEC63, COLGALT2, SCARB1, LOC100133331, BST2, SUN2, TSR1, SNHG21, SERP1, SNORA67, KIF21B, BORCS8-MEF2B, MOB3C, AP4B1, DDHD1, IRF2, PYCR2, NFXL1, CD160, ZBTB49, DNAH12,
TET1, LOC100507373, SNORA6, MINDY1, RPL36, WWC3, SFI1, PPIB, SDE2, SNORA4, TUT1, SNORD74, SIRAL1, EAF2, PACC1, RIOX2, HCG11, SLC33A1, HYCC2, RNF113A, RBFA, C2CD2, KCNAB2, APOBEC3A, UBA52,
DNAJC25, ZNF575, ADORA2A-AS1, ZBTB11, COLQ, TMEM38A, STK17B, ACP4, ADPGK, SSR1, TMC8, NDUFS2, PGAM2, FBXO43, AFF1, SNORD30, C20orf96, FCHO1, BSCL2, AP4B1-AS1, GNL3, MANBA, GPT, CNPY2, DHRS13,
TGFB1, PPM1M, SNORD99, PPAN-P2RY11, SNORD48, GAPDHS, EIF3K, TMEM121, RGL1, ALDH16A1, SNORD4A, PGPEP1, MIR570HG, TMEM161B, ATG16L2, CCM2, LENG8, RPL17, VPS9D1-AS1, NOCT, MALT1, PM20D2, LOC100507071, INSIG1, PHYKPL,
SLC35E2A, SGSH, LINC01126, SNORD95, ZNF154, ERP44, ARHGEF2, ATP5MJ, LOC646471, LOC100131564, STPG3-AS1, NSUN5P1, LOC100510710, UBIAD1, SRR, LINC00539, SNORD34, TRPM2, ZNF490, IGFALS, ARID5A, UBE2D3, LONP1, TMEM131L, SLC12A9,
NLRC4, SNORA66, DNAJC4, OVGP1, PRKRIP1, TRMT13, TYK2, GATB, GOLGA2P7, DCAF8, ZNF778, PPP3CA, ELK4, USF1, LPCAT4, HSF4, TTC31, FAM86B3P, SFXN4, GUSBP2, LOC645513, NDUFS7, ANKRD24, AGAP5, NOP58,
PPP1R2B, PCDH12, MED26, FAM117A, P4HTM, EEF1AKMT3, EXOC8, GPAA1, RUSC1-AS1, RDH13, MYG1, RPS10P7, SNORD19, SNORA5A, ICOSLG, CADPS2, ACSS1, SNORD76, PNRC1, LCT, KCNQ1OT1, NCKIPSD, ACTL10, RARA, H4C16,
ZNF205-AS1, MGAT1, TMEM161A, PVRIG, SP140, POM121C, SRSF2, YBEY, GARIN1A, PROB1, POPDC2, SLC2A5, CEP350, LMOD1, GBA1LP, ZNF343, HAGHL, IKBKE, EMC10, TMT1A, TXNL4A, VASH2, PPP1R27, RASA4, SDHAP1,
EIF3G, LOC100506472, SNORD25, SRP14-DT, LNP1, MIR590, POLG2, HCFC2, MCRIP2, SCARNA15, ALG3, ALG2, DUS1L, CDC42SE2, CLN6, MSMO1, CARD14, GARIN5A, OGT, STK38L, TM7SF3, DUSP5, MCPH1, DENND3, RPL29,
MT-TL2, ZNF3, TRIM52, TMEM147, ADGRE5, FBXW4P1, PPP1R2, CTSW, SSC4D, PLEKHO1, LRRC69, SNORD83A, SEC24B-AS1, PTPN7, MAP3K1, CARNS1, SLC4A1, KDM3A, LOC145783, LOC100287497, ATG9B, MDM4, ZNF709, SNORD6, MAPK13,
ZNF548, SNORA3B, MIR3620, H2BC15, GRSF1, LOC100287049, LOC100506114, OXSM, VPS26B, ANKRD36B, ZNF571-AS1, MYO1H, RPLP0, ZNF789, NR1I3, RNMT, HLA-H, KLF10, PPAN, ACBD3, MIR4722, CALR, UCHL5, ALG1L2, ZNF335,
SNORA62, MT-TS2, SNORA3A, IKBKE-AS1, HNRNPLL, CDON, SLC39A3, LOC338667, TCIRG1, GPI, MST1, TIMM23B, OTUD4, ZNF815P, TMC2, SLC35A4, GMEB1, PDCD11, AMPD3, NHLRC4, IDUA, ASB14, SNORD139, SLC35C1, MYO9B,
NAGPA, DNASE1, FES, FDPS, INSR, RUNX2, ARHGEF12, TBC1D3, HESX1, TRIM35, LOC642423, TOMM40L, FASTKD1, ACP2, MIR570, FRG1BP, MYLK2, CFAP44, NAA15, RNF4, DALRD3, MVB12A, MANEA, LOC100128653, ZNF652,
PLOD1, RYR1, SLC33A2, TRADD, BCL2, MDM2, SMC1B, SPHAR, RCOR3, SNAI3-AS1, RASA4B, NAGPA-AS1, CNST, CERK, CLK3, RBM12B-AS1, WIPF1, FAM229A, ZNF341, SMG5, MIR4690, SIGLEC10, DNAJB9, CORO1A, BNIPL,
TSSK3, ZRANB2, BCL2L11, LOC100129104, ALDH5A1, CTRL, SLC25A25-AS1, NAIF1, SUMF2, MRPL54, TMEM232, SNORD42B, GHRL, MAN2B1, SULT1A1, GRK5, SNORD46, SNORD59B, LCA5L, VOPP1, LINC00324, RENBP, WIPI1, PPIE, COG2,
BBIP1, MIR106B, LOC100129781, ZNF407-AS1, RPS11, MIR555, USP19, APOBEC2, C18ORF21, ZNF101, RPL28, PPOX, GBA1, CRSP8P, MRPS2, TFEB, PDIA4, PPP3CC, NOMO3, MAP3K21, LOC390937, NDUFAF3, NAA80, ZNF394, RNASEH2C,
ARHGAP4, PARP3, RNPEPL1, HERC2P2, SMCHD1, ZNF37BP, CIRBP-AS1, H2BC17, LAMTOR2, SNORD37, LOC283693, EPM2AIP1, SUGP1, ZNRD2, MIR1226, CCT6A3P, STS, BFSP2, CD37, SNORD1A, OSBPL7, SNORD24, OS9, MMAA, CTDP1,
SULT1A2, SLC37A2, LOC100288123, PYGM, POLR3C, BAZ2A, BTN2A3P, SNORD12B, SEC31A, DNASE2, DUS3L, ZNF460, C3orf62, PHKG1, NAALADL1, CFAP410, SLC10A5, MIR324, DEF6, CA9, DOT1L, CCDC73, NARF, ZRANB2-AS1, VMAC,
CCDC57, RFT1, PRKCSH, LHB, BORCS6, RASA2, DRC12, CLUHP3, REPIN1, AOC2, EZH1, TTYH2, JAK3, SNORD23, PITPNA-AS1, DHX33, OLMALINC, CENPT, NAGLU, LOC100507346, TP53INP1, USP30-AS1, LOC100507554, NDUFAF8, NDUFA3,
CHPF2, SLC8B1, SLX1A-SULT1A3, CARD8, SEC23B, PRPF38B, DDX55, GATD3, SNORA10, ANXA6, SNORD22, EDRF1, MR1, HLA-G, CTDNEP1, HMGA1P4, GDF11, HVCN1, RPS28, GOLGA3, GLDC, E2F2, LOC100505564, PACS2, MYC,
PIGM, HSD17B8, SLC2A11, ANKRD33B, DUSP28, URB2, HSD17B7, ZNF33A, KBTBD8, SNORD77, ACAT1, H2BC6, CORO7, CCDC69, CYB561D2, ABCD1, LY75-CD302, MSL2, RPAP1, AVIL, ZNF446, GAS5-AS1, KCNH2, PDCL3P4, SNORA64,
SYMPK, MPND, EMC1, SNORD26, LOC285819, UBE2J1, LDLRAP1, E2F6, PATZ1, ARID3A, TRAM2, SNAPC4, TIFA, CFAP70, MAML3, ATP6V1G2, ACTMAP, COL4A4, JADE1, AXDND1, SNORD62B, SPHK1, ATAD3C, PDE12, SUB1,
SNORD14B, MIR4292, GCSAM, LRRC14, GATAD2B, ANGPT2, SPRED3, DRC1, ODR4, FLAD1, MRPL20, IL6R, GYS1, LINC01023, C1orf220, ZNF275, PQBP1, SNORA71E, ITIH4, NOA1, NGLY1, BAG1, ICAM5, POLR3B, IVD,
SH2D3C, ISG20, QARS, CRIP1, PLA2G15, SNORD68, LTB4R, ZBED6, RPL14, ERGIC3, LOC100289097, SPATC1L, GAS5, KDM5B, JTB, RNASEK, C1orf162, EOLA1-DT, MIR635, E2F5, PDCD4, MIR639, GMFG, PTPRS, PLCL2,
LOC100506634, MAK16, PLCG2, ABCB10, LRRC37A4P, APOBEC3B, ZNF557, GP1BA, SNORD58C, MYO15A, ECE2, PCNX2, AKAP8, PHPT1, LOC729603, DNPH1, LRP2BP, STARD9, VKORC1, MIR4271, LOC100134091, TIRAP, PPP1R15B, LOC100129924, NPPA,
TATDN3, RSKR, AKAP17A, IDH3G, TRMT1, C11orf71, DPH2, SNAI3, CRTC2, LTBP1, PALD1, CYB5R1, LINC00174, CROCCP2, C19orf44, SNHG12, ZNF497, SNORD56, UNC13B, PDE7A, PCF11, IP6K2, SNORD104, ZNF84, TMEM183BP,
SH3BGR, SLC25A46, HEXD, NHLH1, SNORA17B, GAA, IBA57, HLA-DMA, ATG3, SNORA26, SRPK2, ABCE1, SYNRG, SCLT1, EGLN1, SART3, SULT1A3, IGFLR1, GUSBP4, MIR4517, MRPS14, RUFY3, SNORA75, LINC03124, GAMT,
H3-3A, AGPAT5, HDDC3, ATAD3A, ADCY10, PLEKHM1P1, SETDB1, MIR93, CTSS, H2BC20P, CORO7-PAM16, RBM5-AS1, SNORA27, MACROD2, SMPD1, MBD2, SELENOS, PSMB10, SNORD18C, USE1, MRM1, TMCC3, TMED5, SNORD52, SUPT5H,
UBE2D2, UBE2Q2P1, MRPL4, SPATS2, NIPA2, NOP53, ERGIC1, ALKBH7, HADH, RNF19A, ARID4B, WASH3P, SNORD45A, THAP2, CD79A, HLA-J, LOC100130428, KCNQ1, NES, WDR6, NAAA, MAN2C1, SNORD54, KDM8, IQCB1,
SEC14L1P1, TBC1D25, GCDH, TOP1MT, ABHD14B, ATP8A1, HCLS1, ACVR1C, PER1, UVSSA, HLA-DOB, LINC01089, TNFRSF14, PGRMC2, ETV3L, ZGPAT, MRPL53, PTDSS1, MRPL24, NKTR, B3GALNT2, SNORA61, MIEF1, WDR36, SLC50A1,
SNORD29, GEMIN2P2, RPL3, PDIA5, RAB43, SDF4, LOC344967, PTCH1, ANP32A-IT1, CFD, CCDC183-AS1, TLE3, SIAE, ZNF48
